Phenotype: abnormal microglial cell morphology
Species: Mus musculus
Database: Mouse Genome Informatics, Mammalian Phenotype annotations of single-gene genotypes
Description: any structural anomaly of the small, migratory, phagocytic, interstitial cells derived from myeloid progenitor cells and found in the parenchyma of the central nervous system; microglia are scavengers, engulfing dead cells and other debris, and in Alzheimer's disease, microglia are found associated with dying nerve cells and amyloid plaques
Identifier: MP:0000136
Parent terms: is a abnormal CNS glial cell morphology; is a abnormal macrophage morphology
Child terms with annotated genes: microgliosis (55); decreased microglial cell number (1)

Genes whose perturbation gives this phenotype (36):
- Il18 (interleukin 18): Il18<tm1Aki>/Il18<tm1Aki> PMID:17433555
- Idua (iduronidase, alpha-L): Idua<tm1Efn>/Idua<tm1Efn> PMID:12576554
- Spi1 (Spi-1 proto-oncogene): Spi1<tm1Ram>/Spi1<tm1Ram> PMID:17043238
- Il4 (interleukin 4): Il4<tm1Nnt>/Il4<tm1Nnt> PMID:17913905
- Ptpn6 (protein tyrosine phosphatase, non-receptor type 6): Ptpn6<me>/Ptpn6<me> PMID:11745639
- Cntf (ciliary neurotrophic factor): Cntf<tm1Mpin>/Cntf<tm1Mpin> PMID:8361533
- Kcnk13 (potassium channel, subfamily K, member 13): Kcnk13<em1(IMPC)H>/Kcnk13<em1(IMPC)H> PMID:29290552
- Csf1 (colony stimulating factor 1 (macrophage)): Csf1<op>/Csf1<op> PMID:9729335; Csf1<op>/Csf1<op> PMID:21389217
- Neu1 (neuraminidase 1): Neu1<tm1Adz>/Neu1<tm1Adz> PMID:12023988
- Abcd1 (ATP-binding cassette, sub-family D member 1): Abcd1<tm1Kds>/Y PMID:15489218
- Tyrobp (TYRO protein tyrosine kinase binding protein): Tyrobp<tm1.1Viv>/Tyrobp<tm1.1Viv> PMID:15632019
- Acbd5 (acyl-Coenzyme A binding domain containing 5): Acbd5<tm1a(EUCOMM)Wtsi>/Acbd5<tm1a(EUCOMM)Wtsi> PMID:33244184
- Ctsd (cathepsin D): Ctsd<tm1Cptr>/Ctsd<tm1Cptr> PMID:11567042
- Il34 (interleukin 34): Il34<tm1b(EUCOMM)Wtsi>/Il34<tm1b(EUCOMM)Wtsi> PMID:22729249
- Sumf1 (sulfatase modifying factor 1): Sumf1<Gt(RST760)Byg>/Sumf1<Gt(RST760)Byg> PMID:17360554
- Galc (galactosylceramidase): Galc<twi>/Galc<twi> PMID:16624958
- Pstpip2 (proline-serine-threonine phosphatase-interacting protein 2): Pstpip2<m1Bcs>/Pstpip2<m1Bcs> PMID:22646813
- Susd4 (sushi domain containing 4): Susd4<tm1Lex>/Susd4<tm1Lex> PMID:32179479
- Cx3cr1 (C-X3-C motif chemokine receptor 1): Cx3cr1<tm1Litt>/Cx3cr1<tm1Litt> PMID:29669747
- Acp2 (acid phosphatase 2, lysosomal): Acp2<tm1Psa>/Acp2<tm1Psa> PMID:9228031
- Kcna5 (potassium voltage-gated channel, shaker-related subfamily, member 5): Kcna5<tm1Hket>/Kcna5<tm1Hket> PMID:17055293
- Hoxb8 (homeobox B8): Hoxb8<tm1.1Mrc>/Hoxb8<tm1.1Mrc> PMID:20510925
- Arsa (arylsulfatase A): Arsa<tm1Gie>/Arsa<tm1Gie> PMID:8962139
- Spp1 (secreted phosphoprotein 1): Spp1<tm1Blh>/Spp1<tm1Blh> PMID:17188882
- Cd81 (CD81 antigen): Cd81<tm1Lvy>/Cd81<tm1Lvy> PMID:12357429
- Il4ra (interleukin 4 receptor, alpha): Il4ra<tm1Sz>/Il4ra<tm1Sz> PMID:17913905
- Abcd2 (ATP-binding cassette, sub-family D member 2): Abcd2<tm1Apuj>/Abcd2<tm1Apuj> PMID:15489218
- Il6 (interleukin 6): Il6<tm1Kopf>/Il6<tm1Kopf> PMID:12223557; Il6<tm1Mur>/Il6<tm1Mur> PMID:12957371
- Gpr101 (G protein-coupled receptor 101): Gpr101<em7036Tac>/Y
- Arsg (arylsulfatase G): Arsg<tm1Tdi>/Arsg<tm1Tdi> PMID:22689975
- Ins2 (insulin II): Ins2<Akita>/Ins2<+> PMID:15914643
- Clp1 (CLP1, cleavage and polyadenylation factor I subunit): Clp1<tm1.1Pngr>/Clp1<tm1.1Pngr> PMID:24766809
- Ldlr (low density lipoprotein receptor): Ldlr<tm1Her>/Ldlr<tm1Her> PMID:16835442; Ldlr<tm1Her>/Ldlr<tm1Her> PMID:18410513
- Mir592 (microRNA 592): Mir592<em1Jzhan>/Mir592<em1Jzhan> PMID:35365601
- Plp1 (proteolipid protein (myelin) 1): Plp1<tm1Kan>/Y PMID:9616125; Plp1<jp-rsh>/Plp1<+> PMID:1944806
- Cd200 (CD200 molecule): Cd200<tm1Jods>/Cd200<tm1Jods> PMID:11099416

Further genes annotated to more specific terms (53):
- Abhd12 (abhydrolase domain containing 12)
- App (amyloid beta precursor protein)
- Atp1a3 (ATPase, Na+/K+ transporting, alpha 3 polypeptide)
- Cd40lg (CD40 ligand)
- Cers6 (ceramide synthase 6)
- Chsy1 (chondroitin sulfate synthase 1)
- Clcn7 (chloride channel, voltage-sensitive 7)
- Csf1r (colony stimulating factor 1 receptor)
- Drd2 (dopamine receptor D2)
- Epg5 (ectopic P-granules 5 autophagy tethering factor)
- Ercc2 (excision repair cross-complementing rodent repair deficiency, complementation group 2)
- Ercc6 (excision repair cross-complementing rodent repair deficiency, complementation group 6)
- Ercc8 (excision repaiross-complementing rodent repair deficiency, complementation group 8)
- Fam161a (family with sequence similarity 161, member A)
- Fam76b (family with sequence similarity 76, member B)
- Gjc2 (gap junction protein, gamma 2)
- Gns (glucosamine (N-acetyl)-6-sulfatase)
- Grn (granulin)
- Hgsnat (heparan-alpha-glucosaminide N-acetyltransferase)
- Hsd17b4 (hydroxysteroid (17-beta) dehydrogenase 4)
- Htt (huntingtin)
- Impg2 (interphotoreceptor matrix proteoglycan 2)
- Lrrk2 (leucine-rich repeat kinase 2)
- Mapt (microtubule-associated protein tau)
- Mdga2 (MAM domain containing glycosylphosphatidylinositol anchor 2)
- Mfsd8 (major facilitator superfamily domain containing 8)
- Ndufs4 (NADH:ubiquinone oxidoreductase core subunit S4)
- Npc1 (NPC intracellular cholesterol transporter 1)
- Nxnl1 (nucleoredoxin-like 1)
- Ogg1 (8-oxoguanine DNA-glycosylase 1)
- p23-ST1
- Parl (presenilin associated, rhomboid-like)
- Pcdhg
- Ppt1 (palmitoyl-protein thioesterase 1)
- Psap (prosaposin)
- Rho (rhodopsin)
- Rsph9 (radial spoke head 9 homolog (Chlamydomonas))
- Scarb2 (scavenger receptor class B, member 2)
- Scyl1 (SCY1-like 1 (S. cerevisiae))
- Slc20a2 (solute carrier family 20, member 2)
- Slc25a46 (solute carrier family 25, member 46)
- Slc33a1 (solute carrier family 33 (acetyl-CoA transporter), member 1)
- Slc6a8 (solute carrier family 6 (neurotransmitter transporter, creatine), member 8)
- Slc9a6 (solute carrier family 9 (sodium/hydrogen exchanger), member 6)
- Sod1 (superoxide dismutase 1, soluble)
- Tardbp (TAR DNA binding protein)
- Tnfrsf1a (tumor necrosis factor receptor superfamily, member 1a)
- Tnfrsf1b (tumor necrosis factor receptor superfamily, member 1b)
- Trib2 (tribbles pseudokinase 2)
- Tspan2 (tetraspanin 2)
- Vps35 (VPS35 retromer complex component)
- Wwox (WW domain-containing oxidoreductase)
- Zfp106 (zinc finger protein 106)
